Gene list: regulation of cell size (GO:0008361)
Species: Caenorhabditis elegans
Database: WormEnrichr library GO Biological Process 2018
Set type: genes annotated to a Gene Ontology biological process

Genes (13):
adt-2, ced-4, cul-1, daf-15, dbl-1, let-607, sma-1, sma-3, sma-4, spe-10, tfg-1, unc-51, wts-1
